Organism: Homo sapiens
Source: Human Phenotype Ontology gene annotations

Genes with this phenotype in their diseases (5):
- IDH3A (isocitrate dehydrogenase (NAD(+)) 3 catalytic subunit alpha): retinitis pigmentosa 90 (OMIM:619007, 1/7)
- KIF3B (kinesin family member 3B): retinitis pigmentosa 89 (OMIM:618955)
- RS1 (retinoschisin 1): X-linked retinoschisis (ORPHA:792, frequent)
- KIAA1549 (KIAA1549): retinitis pigmentosa 86 (OMIM:618613)
- FDXR (ferredoxin reductase): multiple mitochondrial dysfunctions syndrome 9B (OMIM:620887, 2/2)

Further genes annotated to more specific terms (13):
- CFI (complement factor I)
- PRPH2 (peripherin 2)
- ARSG (arylsulfatase G)
- CCDC28B (coiled-coil domain containing 28B)
- CFAP418 (cilia and flagella associated protein 418)
- CFH (complement factor H)
- EFEMP1 (EGF-like fibulin extracellular matrix protein 1)
- GUCA1A (guanylate cyclase activator 1A)
- ARL6 (ARF like GTPase 6)
- BBS1 (Bardet-Biedl syndrome 1)
- GUCY2D (guanylate cyclase 2D, retinal)
- TLCD3B (TLC domain containing 3B)
- POMGNT1 (protein O-linked mannose N-acetylglucosaminyltransferase 1 (beta 1,2-))

Phenotype: Hyperautofluorescent retinal lesion
Increased amount of autofluorescence in the retina as ascertained by fundus autofluorescence imaging.
Identifier: HP:0025158
Parent terms: is a Abnormal fundus autofluorescence imaging
Child terms with annotated genes: Hyperautofluorescent macular lesion (13)
